Gene list: SNU-638
Species: Homo sapiens
Database: Enrichr library DepMap CRISPR GeneDependency CellLines 2023
Set type: genes whose CRISPR knockout reduces the fitness of a cancer cell line
Resource: https://depmap.org/

Genes (584):
HCCS SLF2 RARS2 NDUFAF7 FH NUTM2A LRRC37B PMM2 EIF3K UBE3D MRPL13 RABIF NDUFC1 UNC119 COQ5 MRPS15 CAMLG CSDE1 TSLIG3B CAND1 SOS1 CWC25 IFITM2 CLCC1 IMMT
ACAD9 GOLGA6D GOLGA8N IBA57 ASH2L DCTN1 ZFP36L1 LENG1 FAM50A ALAS1 BCS1L TCF7L2 CSH2 TEFM THOC6 SLC25A19 CCP110 COX19 DCPS SREK1 INTS15 MRPS28 ZNF468 NSRP1 PDSS1
ZNF638 OR4N2 BRAP PRAMEF18 FARS2 ASPM MGAT1 ERAL1 EIPR1 RIF1 PALB2 UBE2H SETD1B FPGS UBA6 SPAG5 PPCDC NDUFA10 NDUFAF6 SLC3A2 MRPL19 TRMT6 TLCD1 IST1 KIFC1
PRORP MRPS27 UGP2 DRAP1 COXFA4 BRD2 EFR3A PYURF VPS53 COA5 VPS16 TADA2B C1QTNF9B FIG4 CTC1 TMCO6 KRTAP4-3 MON2 HIGD2A VPS29 ITGB5 PCNT SMARCD1 ARFGEF2 GATC
MRPL50 LCMT1 MCMBP MRPS18B EXOC4 GOLGA8M TEDC1 CENPF NCSTN ISCA1 LARS2 MED16 ZSWIM8 MORC2 C18ORF21 PFAS KRTAP4-8 NDUFA13 ATXN10 CEP85 DICER1 EMC1 CD2BP2 CEPT1 SLC33A1
MRPL14 PSENEN IMPDH2 UMPS WDR73 KRTAP4-9 METTL1 TRIM33 MRPL9 ROCK2 LGALS9B SINHCAF DHODH AARS2 KIFBP HNRNPF DIDO1 CYC1 GFM1 TSEN34 COA6 NARS2 SMPD4 THRAP3 ANKRD49
TOX4 COX4I1 MMGT1 MIMS1 NDUFB4 COG2 FZR1 ALAD MRPL47 TAF6L TRNAU1AP ICMT SUZ12 NDUFAF5 GLRX5 USP1 MRPS7 KRTAP5-1 MBTD1 EIF3L EMC4 KRT18 LENG8 RTTN GADD45GIP1
NCOA5 WAPL CEP152 EXOC7 TKT MED15 SPNS1 ECSIT BCAR1 GET1 METTL17 PET117 UCHL5 YIPF3 PNISR COX6B1 PSMG1 PPP6C RNF31 AURKAIP1 NDUFB6 MTERF3 EZH2 TUBD1 BET1
TRAPPC2L PFDN4 CREBBP SLC20A1 OSBPL9 ATIC C19orf25 INTS10 NDUFA2 UBIAD1 RUNX2 RPIA C1QBP UTP14A MIPEP HEXIM1 LRRC37A2 ATP5PO VAC14 NSUN4 IPPK NDUFS7 RBM10 ARL8B MAPKAP1
KLHL11 POTEH FOXO3B MRPL2 SNRNP48 TMEM127 H2AC21 DENND4C ATP5PF ARF1 CEP55 MET NDUFS1 MRPL3 SSBP3 LCE1B RHOT1 SLC31A1 RANBP1 MRPL54 RBSN G6PD TWNK TMX2 AHCYL1
ITGAV CISD3 EIF5B COX14 MRPS26 USP17L10 MRPS35 DOT1L SLC7A1 QRSL1 GCSH NME6 H2BC26 ADAT3 PHF23 MED10 DOLK NUBPL TSFM BRAT1 PDE12 PPP2R2A RAB1A MEN1 HARS2
USE1 TMSB10 WAC KRABD5 COASY COG4 SLC7A5 TMEM208 PMVK UPF3B RAD51B SLC39A10 SFTA2 JMJD6 DARS2 FOSL1 RELA HMBS ZRANB2 COX15 EXOC8 LAMTOR4 RPRD1B GOLT1B VPS26A
EMC6 UROS GMNN AGAP9 DHX35 PPM1D GRSF1 ELOF1 TAF13 NDUFS2 MRPL23 SAP130 MARCHF9 RTRAF ACTR5 CHD8 CNOT2 HUS1 TIMMDC1 TUBB4B OR4C46 PHF12 PNKP HSD17B10 WDR91
NAA35 CCNC DHX30 EARS2 TRAF2 ARHGAP27 LEMD2 NPEPPS AP3D1 ITPK1 VPS52 UBE2S UBB UQCRQ ALDOC E2F3 NDUFA3 MRPL15 NDUFAF4 HEATR3 GATB DLST MTMR4 NAMPT EIF5AL1
MRPS17 ZNHIT1 AKAP10 TPRKB MRPS33 TRMT10C C11orf68 MED7 RPL22L1 NXT1 MTHFD1 RICTOR FBXO11 DPH6 PLEKHM1 KRTAP10-9 OLA1 CCDC12 C9orf78 WRN AIFM1 EAF1 WDR48 ATP6V0A1 MED24
RSRC2 PTP4A1 RCC1L EED AMY2A SPATA31A7 UBR5 DDX28 VEZT NDUFA1 SPMAP1 GET4 SSR2 MRPS2 TAFAZZIN GATAD2A SDHB DPH1 WDR26 ARL10 GPATCH1 TRUB2 MRPL28 RFK BTAF1
ADAT2 TUBE1 CACNB3 ZFX VMA21 MED13 RAB7A VPS45 CAD LIN54 RAB14 YME1L1 KPNA2 SETDB1 MRPL51 ARID1A STAMBP LSM14A NDUFA9 PPHLN1 WARS2 NDUFS3 JUNB MRPL42 H3-3B
STARD7 CMC1 TSC22D2 TUFM ZNF511 ATP5MG KRTAP5-3 COQ2 GOLGA8R AKTIP POLG2 SLC25A26 DDX1 SCO2 MRPL11 AP3S1 MRPL18 PIK3R4 NAA38 SCO1 DLD UQCR10 DNLZ VPS39 PPCS
NDUFAF3 MRPL48 EEF1E1 OR8I2 DSG2 NDUFV2 POLG SYNCRIP NUP37 CS ADSS2 USP18 TEDC2 STARD3 MAEA EDC4 NDUFA6 MPHOSPH8 MED23 INTS14 SLC7A6 OST4 MRE11 UBE2V1 MICOS10
NDE1 TRIT1 VPS54 GPAT2 INTS13 MRPS6 TMEM242 CUL2 RHOA OTUD5 CHKA UQCRB MRPL12 NDUFB11 ORC3 COA7 TAF5L MTRF1L MRPL17 MRPL40 CARS2 NDUFB5 PARS2 PLEKHF2 MRPL22
MRPL16 MRPL20 AP3M1 MRPL58 CXXC1 PIAS1 KIF14 SUPT20H FASTKD5 ACSL3 MDM2 FAF2 TAF4 ELF2 ATP6V0E1 KLF5 MRPL24 MED19 MORF4L1 MBTPS2 NPC1 MIOS DHX29 POLR1G MRPS18C
AP3B1 KDM8 TIPRL POM121 NDUFB2 LIPT1 MRPL46 TFB1M VKORC1L1 NDUFB8 ANAPC13 RGPD4 MTR SHLD2 SSBP1 ZNF91 CDCA3 SDHA TADA1 TRMT61A RRAGC SLC4A7 TIPARP VEZF1 LARP7
ANKRD17 PIH1D1 LGALS9 NGRN NDUFA8 COX11 COX5B COX6C GART LIAS CCDC47 MRPS9 POT1 HTT EMC2 COX10 XRCC2 MRPS25 TOMM70 ATP5ME MARK2 DPY30 TRIR PRPF39 ATP2B1
PTCD1 RAB10 HEATR5B GFM2 SPATA31A3 PGM3 CTNNB1 ZBTB7A COA3
